Transcription factor: Map3k7 (mitogen-activated protein kinase kinase kinase 7)
Species: Mus musculus
Database: TFLink, small- and large-scale evidence

Targets (1):
- Nfkb1 (nuclear factor of kappa light polypeptide gene enhancer in B cells 1, p105)
